Organism: Homo sapiens
Source: Enrichr library lncHUB lncRNA Co-Expression
Set type: genes whose expression correlates most with the named gene across public RNA-seq samples
Resource: https://amp.pharm.mssm.edu/lnchub/

Genes (100):
ABHD11, AGK, ALKBH4, ARF5, ARIH2OS, ATP6AP1L, BRICD5, C10orf143, C11orf71, C14orf93, C17orf113, CDK5RAP3, CDPF1, CIAO3, CNBD2, COA5, DALRD3, DHPS, DNAJC19, DNAJC30, DUSP28, DXO, DYNLT2, ECI1, EME2,
ENDOV, FASTK, FMC1, FMC1-LUC7L2, GLI4, GTF2IRD2, GTF2IRD2B, H1-10, HEMK1, HEXD, INCA1, ING5, INO80B-WBP1, INO80E, IP6K2, KAT8, KLHDC9, LRRC24, MBLAC1, MRPL57, MRPS26, MRPS33, MTERF2, MTRFR, NAA80,
NDUFA5, NDUFA7, NDUFAF3, NEIL1, NPRL2, NUDT16L1, OXLD1, PAXX, PCED1A, PEX39, PJVK, PLA2G6, PMPCB, POLR2J, PPP1R35, PPP1R3E, PRKRIP1, QTRT1, REPIN1, RHPN1, SCAND1, SDR39U1, SH2B1, SMDT1, SMIM11,
SMIM11B, SPIN2B, SPSB3, TEX264, THTPA, TIGD1, TMEM129, TMEM42, TMUB1, TRPT1, TTC32, TZMP1, UQCC6, WBP1, WDR5B, YPEL1, ZBED11, ZBED8L, ZFTRAF1, ZNF32, ZNF446, ZNF775, ZNF837, ZNF862, ZNHIT1

Gene list: PAXIP1-AS1
